GO0034393 positive regulation of smooth muscle cell apoptotic process
Homo sapiens, miEAA, miRWalk GO mature

microRNAs (21):
hsa-miR-16-5p, hsa-miR-124-3p, hsa-miR-26b-5p, hsa-miR-320a-3p, hsa-miR-615-3p, hsa-let-7g-5p, hsa-miR-125b-5p, hsa-miR-296-3p, hsa-miR-10b-5p, hsa-miR-15a-5p, hsa-miR-15b-5p, hsa-miR-423-5p, hsa-miR-29b-3p, hsa-miR-155-5p, hsa-miR-455-3p, hsa-miR-192-5p, hsa-miR-215-5p, hsa-miR-24-3p, hsa-miR-34a-5p, hsa-miR-409-3p, hsa-miR-331-3p
